Transcription factor: DEAF1 (DEAF1 transcription factor)
Species: Homo sapiens
Database: ChEA3 tissue library, breast
Content: genes co-expressed with the factor in samples of this tissue

Co-expressed genes (300):
CACTIN, ZNF628, CTDP1, RRP7A, DAGLB, R3HDM4, PURA, PLPP4, ZNF358, BTBD2, NYX, RFX1, PEAK3, C10orf62, ADAMTSL1, GAPDHP45, DUSP8P2, RP11-345P4.11, U51561.1, FGFR3P1, AC068831.12, RP11-20P5.2, IMP3P1, RPSAP34, POM121L10P,
OR7A18P, CTD-2555K7.3, DPEP3, IZUMO1R, RP5-998G20.1, SPMAP1, RP4-562J12.1, IL17B, GYG1P1, AC114814.2, NPAP1P6, SHC1P1, AC138035.3, ACNATP, RPSAP66, AC093166.2, MRPS21P2, MTND2P17, DMRTB1, OR51S1, CICP7, ACTL7B, KRT8P19, OR2P1P, CH507-236L23.5,
DRD3, CLRN2, SLC4A9, GGTA2P, AC002523.1, OR10H1, NR1H3, GNAT1, ECM1P2, RP11-420L9.2, LA16C-60H5.7, UGT2A2, AC111200.7, CAPZA3, LY6L, OR4A4P, MARK2P17, RP1-159M24.1, TMEM17, KRT74, GLTPD2, RP1-169K13.3, AC097523.1, ZNF555, BCAR1P2,
RP11-963H1.1, FGF6, GAPDHP23, NUS1P3, RP11-351O2.2, PHOX2B, RP11-548K12.7, DMC1, AC062016.2, OR4B1, UBBP3, IFNLR1, DXO, FATE1, OR2L1P, MBD3, RPL34P29, AC006130.4, TAS1R2, TAAR2, AC104131.1, RP11-570J4.2, POU5F1P6, CSNK1G2, IFNA10,
GLUD1P3, BMS1P8, SERPINA2, LGI3, KRTAP4-5, TPGS1, LHFPL1, HMGB3P7, AF238378.7, RP11-6B19.3, SSBP4, AC006022.4, KRT27, OR4G4P, RP11-548K12.6, NOP53, SLC25A36P1, RP11-959I15.1, OR6J1, FKBP11, RP11-344N17.6, RP13-672B3.5, SPATA31F2P, TNRC18P2, POM121L4P,
KRTAP10-3, TMEM150A, MEX3D, RUFY3, KRTAP5-5, SLAMF1, ASIC2, OR1A1, NTSR2, PRSS36, RP11-395C3.1, CBFA2T2, GAPDHP21, RP11-424C20.2, SHISA5, RP11-417B4.3, AC013399.3, TMEM229A, STK11, MAP1S, CICP19, MAP2K7, RP11-810H18.1, RP11-29B11.5, TMEM235,
IGHVII-78-1, LCN9, MAG, FAAP20, CLUHP3, CXXC1, ALG1L15P, MPC1L, CCDC12, KIR2DL2, ZNF865, FKBP8, TRIR, TSSC4, SF3A2, PLA2G6, HIGD1AP14, DNAJB1P1, ABHD17A, GPR83, IL3, SF3B5, HLA-J, RPL18AP16, OR2T27,
PGLS, RPP25L, CST13P, REG1B, RP11-116B19.2, ZAN, SERPINH1P1, RP11-492D6.3, AQP2, BPIFB4, IRF2BP1, MRGPRX3, RP11-146E13.5, RPSAP15, SALL4P6, OR4A42P, STRN4, BCL7C, MROH7-TTC4, DENND1C, PKD1, CRLF2, AC005722.4, PTP4A1P3, RP11-368P15.1,
ATG4D, KRABD3, GRAMD4P6, MCRIP1, PTDSS2, CERK, MTCO1P52, CDNF, DUSP8P1, RP11-356C4.6, PKN3, ZC3H12A, RAB11B, TRIM8, PHRF1, RNPEPL1, IMP3, RNH1, ZMYND15, MAGEA10, FBXW5, EHMT2, AC104308.2, MVB12A, TOMM40L,
ORAI1, UBXN6, TBC1D10B, TMEM97P1, RP11-267M23.6, SFPQP1, RBM8B, MAP2K2, SCAF1, GLT6D1, SCAP, RP11-1360M22.2, AC010240.3, POLRMT, SSTR4, ZDHHC1, SLC25A22, RP11-457I16.4, KRTAP4-1, ADAD1, PHC2, XAB2, RIC8A, AP2A1, ZNF524,
ATOH7, KIR3DP1, TUBGCP2, EPN1, GOLGA2P4, CD2, OR2A7, MED16, SH3GL1, TTBK1, GAMT, GAPDHP48, PIK3R2, GLUD1P2, R3HDML, ATRIP, ATP4A, PDE4C, VPS51, CCDC85B, MAD1L1, OR7A1P, ZNF282, SIGLEC12, RFKP2,
ZNF205, PGA5, SBNO2, SCAMP4, RIBC1, GLIS2, ARHGDIA, MAD2L2, PIP5K1C, GNA11, TEX55, TMEM8B, IGKV2D-18, DCAF15, RP11-409K20.7, FZR1, RP11-1212A22.4, TSPAN4, CHID1, LZTS2, DEF6, HNRNPA1P39, CIC, OPN4, CD151
